Phenotype: increased liver copper level
Species: Mus musculus
Database: Mouse Genome Informatics, Mammalian Phenotype annotations of single-gene genotypes
Description: a greater accumulation of copper in the liver tissue compared to controls
Identifier: MP:0003066
Synonyms: increased hepatic copper content
Parent terms: is a abnormal liver copper level; is a increased copper level

Genes whose perturbation gives this phenotype (3):
- Atp7b (ATPase, copper transporting, beta polypeptide): Atp7b<tx>/Atp7b<tx> PMID:2845190; Atp7b<tx>/Atp7b<tx> PMID:6863890
- Sco2 (SCO2 cytochrome c oxidase assembly protein): Sco2<tm1.1Easc>/Sco2<tm2.1Easc> PMID:19837698
- Steap3 (STEAP family member 3): Steap3<fred>/Steap3<fred> PMID:18955558
